# ATF4-CREB1 transcription factor complex

Organism: Gallus gallus
Source: Gene Ontology annotations
Aspect: cellular component
Evidence codes: IBA biological aspect of ancestor; IEA electronic annotation

Transcription factor complex consisting of ATF4 and CREB1 subunits that is capable of binding to cAMP response element (CRE) (consensus: 5'-GTGACGT[AC][AG]-3') as part of the positive regulation of transcription. Regulatory targets include the GRP78 (HSPA5) promoter in humans, whose activation by this complex is part of the ER stress response pathway.

Genes annotated directly (3):
- ATF1 (activating transcription factor 1): part of, IBA
- ATF4 (activating transcription factor 4): part of, IBA; IEA
- CREM (cAMP responsive element modulator): part of, IBA

Identifier: GO:1990589
Parent terms: is a RNA polymerase II transcription regulator complex
